# Parathyroid Adenoma

Organism: Homo sapiens
Source: Enrichr library GeDiPNet 2023
Set type: genes associated with a disease
Resource: http://gedipnet.bicnirrh.res.in/

Genes (18):
- CTNNB1 (catenin beta 1)
- CHEK2 (checkpoint kinase 2)
- CDKN2C (cyclin dependent kinase inhibitor 2C)
- CDKN1B (cyclin dependent kinase inhibitor 1B)
- CASR (calcium sensing receptor)
- GCM2 (GCM transcription factor 2)
- SLC12A3 (solute carrier family 12 member 3)
- CLCNKB (chloride voltage-gated channel Kb)
- MEN1 (menin 1)
- FLCN (folliculin)
- IDH2 (isocitrate dehydrogenase (NADP(+)) 2)
- CDC73 (cell division cycle 73)
- CDKN1A (cyclin dependent kinase inhibitor 1A)
- NF1 (neurofibromin 1)
- IDH1 (isocitrate dehydrogenase (NADP(+)) 1)
- PRKAR1A (protein kinase cAMP-dependent type I regulatory subunit alpha)
- RET (ret proto-oncogene)
- CDKN2B (cyclin dependent kinase inhibitor 2B)
